# L-type voltage-gated calcium channel complex

Organism: Bos taurus
Source: Gene Ontology annotations
Aspect: cellular component
Evidence codes: IBA biological aspect of ancestor; IEA electronic annotation; IPI physical interaction; ISS sequence or structural similarity

A type of voltage-dependent calcium channel responsible for excitation-contraction coupling of skeletal, smooth, and cardiac muscle. 'L' stands for 'long-lasting' referring to the length of activation.

Genes annotated directly (8):
- CACNG6 (calcium voltage-gated channel auxiliary subunit gamma 6): part of, IBA
- CACNG4 (calcium voltage-gated channel auxiliary subunit gamma 4): part of, IEA
- CACNG7 (calcium voltage-gated channel auxiliary subunit gamma 7): part of, IEA
- CACNB3 (calcium voltage-gated channel auxiliary subunit beta 3): part of, ISS
- CACNA1C (calcium voltage-gated channel subunit alpha1 C): part of, IPI PMID:19520861
- CACNG1 (calcium voltage-gated channel auxiliary subunit gamma 1): part of, ISS; IBA
- CACNA2D1 (calcium voltage-gated channel auxiliary subunit alpha2delta 1): part of, IEA
- CACNB2 (calcium voltage-gated channel auxiliary subunit beta 2): part of, IPI PMID:19520861; ISS

Identifier: GO:1990454
Parent terms: is a voltage-gated calcium channel complex; part of T-tubule
